# Baraitser-Winter syndrome

Organism: Rattus norvegicus
Source: Rat Genome Database disease ontology annotations
Evidence codes: ISO sequence orthology

A syndrome characterized by distinctive facial features including hypertelorism, large eyelid openings, ptosis, high-arched eyebrows, a broad nasal bridge and tip of the nose, a long space between the nose and the upper lip, full cheeks and a pointed chin; structural abnormalities of the brain might also be present.

Genes annotated directly (1):
- Actb (actin, beta): ISO from ClinVar PMID:12325076

Further genes annotated to more specific terms (1):
- Actg1 (actin, gamma 1)

Identifier: DOID:0060229
Synonyms: cerebrofrontofacial syndrome; cerebrooculofacial lymphatic syndrome; COFLS; Fryns-Aftimos syndrome; mental retardation with epilepsy and characteristic facies; pachygyria, mental retardation, epilepsy, and characteristic facies
Parent terms: is a lissencephaly; is a ptosis; is a intellectual disability; is a coloboma; is a epilepsy; is a syndrome; is a Facies; is a Multiple Abnormalities; is a Craniofacial Abnormalities
Child terms with annotated genes: Baraitser-Winter syndrome 1 (2); Baraitser-Winter syndrome 2 (1)
